Organism: Homo sapiens
Source: ChEA3 tissue library, other lower GI
Content: genes co-expressed with the factor in samples of this tissue

Co-expressed genes (300):
WNK1, SCRN1, KIRREL1, TPM4, TEAD1, SLC41A1, PCDHGB5, CCNI, TAB2, OCRL, HEG1, CALU, SPIRE1, UBE4B, GLI3, MAML2, CSNK2A2, EIF4G3, MTMR2, IARS1, GSK3B, RP11-244H3.4, SENP1, XPOT, BACE1,
SERTAD2, AJUBA, CTD-2010I16.1, PTPN13, UBQLN2, ACVR1, RFX7, EGFR, TMEM185B, CDH2, ARCN1, LAMC1, ASAP1, ATMIN, MID2, RANBP9, PPP2R3A, XPO7, EFCAB14, PBX1, RBFOX2, IRS1, RPRD2, WASF3, ROBO1,
PTPN21, MYO5A, ATP2B4, RECK, APBB2, SEC31A, PHF21A, SIN3A, EIF4G2, CDC42BPA, DPY19L2P5, ZBTB39, PCDHGB2, DDR2, ZKSCAN8, GLI2, BICC1, DYM, FAF2, RHBDD1, MARF1, BMPR2, RAI14, VCL, KDM5B,
WWC2, ANTXR1, BNC2, FIGN, SAP130, PRH1-PRR4, CAMSAP2, ASNS, ERMP1, SEPTIN11, SLC2A10, AKT3, RP11-589M4.4, MPZL1, KLF7, KIF26B, RASSF8, PDGFC, PCDHGC4, MBNL2, SPRED2, TXNRD1, C5orf22, GTF3C4, FOXJ2,
RP11-927P21.12, CDK15, AGO1, C1orf198, RAB23, PAK2, DSEL, PCDHGB1, BICRAL, TP53BP2, KCTD7, PCDHGA9, STS, GIT2, RP11-792A8.3, RALGAPB, SETD7, FAM171B, EPRS1, SLC49A4, SEC24B, PRRX1, SOCS5, ASXL2, CBL,
EML1, AREL1, YLPM1, FADS1, NSMAF, TRAM2, TMEM39A, CRIM1, MED1, MBTPS2, HMGN1P2, UBXN2B, SNX19, AFAP1, PSD3, FBXL7, NID2, VAMP3, PCDHGA4, FRMD6, SHROOM2, PATL1, KIAA1549, CAMSAP1, SYS1-DBNDD2,
TMEM47, AC008522.1, TENM3, AC012065.5, PCDHGA7, PRKCA, MIA3, NUAK1, ALPK2, POGK, SH3PXD2A, PIP5K1A, ARHGAP23, MAP1LC3B, TCAF1P1, CSRNP2, LRP12, ADAM9, MTND4P14, SEC24D, PANX1, RP11-548H18.2, EDA2R, TJP1, RNF38,
TTC28, RP11-214K3.5, PCDHGB3, HOXD10, CYP2F2P, CD109, MAP1B, PARVA, EPB41L1, ZNF281, PDGFD, WDR47, FNDC3A, TANC2, WASHC5, NSF, LATS2, SYNJ2, C14orf132, FYCO1, PCDHGA11, AMOTL2, TNKS, CLMP, ERC1,
RYK, ZMYM4, HERPUD2, ZMAT3, CDK19, LOX, ZNF318, ANKIB1, CCDC6, ULBP2, ANKRD28, KLHL29, FGF2, DLX2, TBC1D5, PRRC1, PCDHGB7, FER, UBAP2L, COG6, GID4, PCDHGA3, RP11-438J1.1, S1PR3, RP11-287D1.3,
SERINC4, TRIM37, DPYSL2, SEC23IP, MRAS, TWSG1, LLNLR-285B5.1, CDK2AP1, NXPH4, IPO9, MYOF, TMX4, QSER1, PHTF2, NTF4, WNT5A, NID1, ATG2B, TMTC1, TNFRSF21, KPNA4, HEATR1, RAB3GAP1, CDK14, ZNF365,
APBA1, SLC35E1P1, GOLGA7, AL034550.1, ATF6, PXK, TNRC6A, DOCK11, PSME4, ZNF416, LRCH2, CDC42EP3, CEP170, EP300, TIMP2, ALDH1L2, VAT1L, LPAR1, DKK3, SPART, ICE1, ADNP2, GPR137B, KLHL11, UBFD1,
MSN, CASC3, SLC16A2, LTBP2, PXDN, COX7CP1, MMGT1, CUX1, UTP25, MYH10, PLSCR4, OXTR, THBS2, URB2, USP32, HLCS, SRPX2, TAF9B, DCTN4, HUWE1, HTR2B, RND3, ASAP2, TANC1, ARHGAP21

Transcription factor: GATAD2B (GATA zinc finger domain containing 2B)
